# AUTOSOMAL RECESSIVE SPINOCEREBELLAR ATAXIA

Organism: Homo sapiens
Source: Enrichr library ClinVar 2025
Set type: genes associated with a disease
Resource: https://www.ncbi.nlm.nih.gov/clinvar/

Genes (15):
- CWF19L1 (CWF19 like cell cycle control factor 1)
- JMJD8 (jumonji domain containing 8)
- SPTBN2 (spectrin beta, non-erythrocytic 2)
- GRID2 (glutamate ionotropic receptor delta type subunit 2)
- PMPCA (peptidase, mitochondrial processing subunit alpha)
- GRM1 (glutamate metabotropic receptor 1)
- ANO10 (anoctamin 10)
- RUBCN (rubicon autophagy regulator)
- ACD (ACD shelterin complex subunit and telomerase recruitment factor)
- RHBDL1 (rhomboid like 1)
- WDR24 (WD repeat domain 24)
- SNX14 (sorting nexin 14)
- STUB1 (STIP1 homology and U-box containing protein 1)
- WWOX (WW domain containing oxidoreductase)
- SYT14 (synaptotagmin 14)
